Set: Human rhinovirus B26 2C
Species: Homo sapiens
Database: Enrichr library Virus-Host PPI P-HIPSTer 2020
Set type: human proteins that interact, or are predicted to interact, with a virus or viral protein
Resource: http://phipster.org/

Genes (24):
- YWHAG (tyrosine 3-monooxygenase/tryptophan 5-monooxygenase activation protein gamma)
- TK1 (thymidine kinase 1)
- PSMC4 (proteasome 26S subunit, ATPase 4)
- GRB2 (growth factor receptor bound protein 2)
- TERF2 (telomeric repeat binding factor 2)
- YWHAH (tyrosine 3-monooxygenase/tryptophan 5-monooxygenase activation protein eta)
- TERF1 (telomeric repeat binding factor 1)
- PKM (pyruvate kinase M1/2)
- SRC (SRC proto-oncogene, non-receptor tyrosine kinase)
- ATP5F1A (ATP synthase F1 subunit alpha)
- RAD23B (RAD23 nucleotide excision repair protein B)
- ATM (ATM serine/threonine kinase)
- BRCA1 (BRCA1 DNA repair associated)
- VCP (valosin containing protein)
- YWHAZ (tyrosine 3-monooxygenase/tryptophan 5-monooxygenase activation protein zeta)
- SFN (stratifin)
- YWHAE (tyrosine 3-monooxygenase/tryptophan 5-monooxygenase activation protein epsilon)
- STAT1 (signal transducer and activator of transcription 1)
- TAP2 (transporter 2, ATP binding cassette subfamily B member)
- UBC (ubiquitin C)
- YWHAB (tyrosine 3-monooxygenase/tryptophan 5-monooxygenase activation protein beta)
- FN1 (fibronectin 1)
- YWHAQ (tyrosine 3-monooxygenase/tryptophan 5-monooxygenase activation protein theta)
- UBD (ubiquitin like modifier D)
